GO term: GDP-mannose transmembrane transporter activity
Species: Arabidopsis thaliana
Database: Gene Ontology annotations
Description: Enables the transfer of a GDP-mannose from one side of a membrane to the other. GDP-mannose is a substance composed of mannose in glycosidic linkage with guanosine diphosphate.
Identifier: GO:0005458
Parent terms: is a purine nucleotide-sugar transmembrane transporter activity
Aspect: molecular function
Evidence codes: IBA biological aspect of ancestor; IDA direct assay

Genes annotated directly (2):
- GONST1 (golgi nucleotide sugar transporter 1): enables, IDA PMID:11595802; IDA PMID:20576760; IDA PMID:23695979; IBA
- GONST2 (golgi nucleotide sugar transporter 2): enables, IBA
